GOBP_POSITIVE_REGULATION_OF_TUMOR_NECROSIS_FACTOR_MEDIATED_SIGNALING_PATHWAY
Mus musculus, MSigDB 2026.2.Mm, GO biological process

positive regulation of tumor necrosis factor-mediated signaling pathway

Exact source: GO:1903265

Members (15):
- Adam10 (a disintegrin and metallopeptidase domain 10)
- Adam17 (a disintegrin and metallopeptidase domain 17)
- Casp1 (caspase 1)
- Cdk5r1 (cyclin dependent kinase 5, regulatory subunit 1)
- Cpne1 (copine I)
- Hspa1a (heat shock protein family A (Hsp70) member 1A)
- Hspa1b (heat shock protein family A (Hsp70) member 1B)
- Laptm5 (lysosomal-associated protein transmembrane 5)
- Mmp8 (matrix metallopeptidase 8)
- Nrdc (nardilysin convertase)
- Prkn (parkin RBR E3 ubiquitin protein ligase)
- Ripk1 (receptor (TNFRSF)-interacting serine-threonine kinase 1)
- Traf2 (TNF receptor-associated factor 2)
- Trim32 (tripartite motif-containing 32)
- Ube2k (ubiquitin-conjugating enzyme E2K)
